# LBX1 (ladybird homeobox 1)

Organism: Homo sapiens
Source: ChEA3 tissue library, colon
Content: genes co-expressed with the factor in samples of this tissue

Co-expressed genes (300):
PAX3, GSX2, PAX7, UNCX, SLC32A1, RP11-216N14.5, MEGF10, ZIC4, GDF3, ZIC3, CACNG7, ROBO3, TRAPPC13P1, SOX3, GPR50, TUBA1A, TUBB2B, IGLON5, PHF21B, SCRT1, SCRT2, DCX, HES5, NKAIN1, PTF1A,
CELF3, PDZD4, TTYH1, IRX1, TMSB15A, FGFBP3, TKTL1, SEMA5B, PLPPR3, LRRC4B, FNDC5, STMN4, BTBD17, HOXC10, NHLH1, PTPRZ1, SLC6A5, GPR173, GPC2, TMEM196, NKAIN4, ELAVL3, PAX6, VANGL2, DPYSL4,
MAP6, MAGEL2, CELSR2, CNTFR, FAM181A, CRB2, TAGLN3, CRYGEP, IGFBPL1, CRYGC, CCDC140, GDAP1L1, ADGRA1, SLC17A6, NSG2, WNT7B, CRMP1, SOX1, SLC7A3, CRYGD, DCC, CRYGFP, GNG3, WNT7A, FABP7,
ACTL6B, CNTN2, CAMKV, GAD2, SEPTIN3, DPYSL5, APLP1, MAGED4B, NUDT10, RHBDL3, ARK2C, SDK2, P2RX3, SYT4, MSI1, PLP1, NEUROG2, SPSB4, TMEM151B, RCOR2, SCUBE2, ST8SIA2, SLITRK1, POU4F1, NEUROD4,
ZIC1, KIF1A, GAP43, BSN, PCBP4, CCDC184, SYT2, MGAT5B, CHRNA4, IGDCC3, STMN2, KIF5C, ZDHHC22, POU3F3, NCAN, MAP2, RFX4, CENPVL1, RP11-141O19.1, GPM6B, PCDH8, LAMP5, CRABP1, CERS1, NACAD,
DLL3, FBLL1, ATP1A3, BEX1, SLIT1, KIF5A, NCAM1, APC2, ARHGAP33, TMEM185AP1, MEX3A, PIANP, CTSLP4, FIMP1, NHLH2, MLLT11, TFAP2B, INA, CCDC160, SBK1, STOX2, NES, NEUROG1, RND2, MAGED4,
MYT1, RAB6B, ASTN1, EFNB3, RP11-546B8.6, HDAC6, POU3F2, LRRN1, FAM219A, LRRC55, PJA1, DISP3, RGMA, ZNF423, ELAVL4, C6orf118, BRSK1, PAK3, IRX3, SOX2, SALL2, FEZ1, AFF2, SALL1, FAM131B,
CADM4, KRTAP21-1, LLGL1, GDI1, LHX5, RIMS3, SYT11, RGS8, TH, ANOS1, NUDT11, RPL10, CTNND2, LL0XNC01-240C2.1, EPHA3, XKR7, SHISA7, WASF3, NLGN3, MEIS3, ZMYM3, KCNC1, SMOC1, RTL5, HOXB1,
PNMA8A, BRSK2, GRIA2, TUBB3, SRRM4, EPHB1, FZD10, L1CAM, OR4A11P, OR7E101P, MAGED1, TLCD3B, CNIH2, CSPG5, NAP1L3, FGD1, DLG4, PRR36, MAGED2, TTBK1, KLHDC8A, GAL3ST3, RAB3C, C14orf132, CLCN4,
PPP1R17, GAREM2, MSANTD3-TMEFF1, TAFA5, KRTAP10-7, PTPRS, CENPVL3, CACNG4, MAPK8IP2, ASIC4, CELSR3, ENO2, DMRTC1B, C1QL4, USP11, TUBB4A, PPFIA4, EFS, PAX2, SLC1A2, ROBO2, HS6ST1, B4GALNT4, DNER, NLGN2,
ECEL1, MRPL9P1, KIF3C, RP3-403A15.5, ARNT2, TUBB, NREP, ANKRD13B, DRD2, NYAP1, NMNAT2, PCDHGB6, LINGO1, KLHL1, CASKIN1, CPXM1, PHC1P1, PABPC1L2B, ADCYAP1R1, IRX5, ADD2, FAM171A2, BOC, DNAJB5, SV2A,
OBSL1, RAB39B, AC009336.19, ANKRD6, PNMA6A, CASTOR3P, STX1B, ATCAY, GRID2, TCEAL7, ADGRB2, MTCL3, CDH4, FAM181B, CDKN1C, PHF8, CSRNP3, GUCA1A, SLC35F1, SMIM10L2A, MCHR1, PNMA2, PRDM13, ZCCHC12, TMSB15B
